# dopamine neurotransmitter receptor activity, coupled via Gs

Organism: Rattus norvegicus
Source: Gene Ontology annotations
Aspect: molecular function
Evidence codes: IBA biological aspect of ancestor; IDA direct assay; ISO sequence orthology

Combining with the neurotransmitter dopamine and activating adenylate cyclase via coupling to Gs to initiate a change in cell activity.

Genes annotated directly (2):
- Drd1 (dopamine receptor D1): enables, IDA PMID:11818555; ISO
- Drd5 (dopamine receptor D5): enables, IBA; ISO

Identifier: GO:0001588
Parent terms: is a dopamine neurotransmitter receptor activity
